Compound: RELAXIN-3
Species: Homo sapiens
Database: DGIdb

Targets (4):
- RXFP1 (relaxin family peptide receptor 1): agonist; GuideToPharmacology
- RXFP2 (relaxin family peptide receptor 2): agonist; GuideToPharmacology
- RXFP3 (relaxin family peptide receptor 3): agonist; GuideToPharmacology
- RXFP4 (relaxin family peptide/INSL5 receptor 4): agonist; GuideToPharmacology
